CCDC51 (Homo sapiens): relations recorded in curated interaction databases

CCDC51 interacts with ABCB8 (IntAct) [PMID 31435016]; ALOX12B (IntAct/BioGRID) [PMID 26186194, 28514442, 33961781]; AR (BioGRID) [PMID 32814769]; ARG1 (IntAct/BioGRID) [PMID 26186194, 28514442, 33961781]; C11orf87 (BioGRID) [PMID 33961781]; CACNG1 (BioGRID) [PMID 33961781]; CACNG3 (BioGRID) [PMID 33961781]; CDSN (IntAct/BioGRID) [PMID 26186194, 28514442, 33961781]; CEACAM21 (IntAct/BioGRID) [PMID 26186194, 28514442, 33961781]; CFTR (BioGRID) [PMID 17110338]; CHCHD5 (BioGRID) [PMID 33961781]; CHODL (BioGRID) [PMID 33961781]; CMTM5 (BioGRID) [PMID 33961781]; COQ9 (BioGRID) [PMID 27499296]; CPA4 (IntAct/BioGRID) [PMID 26186194, 28514442, 33961781]; DSG1 (IntAct/BioGRID) [PMID 28514442, 33961781]; DSP (IntAct/BioGRID) [PMID 28514442, 33961781]; DUSP14 (IntAct/BioGRID) [PMID 26186194, 28514442, 33961781]; ECM1 (IntAct/BioGRID) [PMID 26186194, 28514442]; EFTUD2 (BioGRID) [PMID 28515276]; EVA1B (BioGRID) [PMID 33961781]; FABP5 (BioGRID) [PMID 26186194]; FAM241A (BioGRID) [PMID 33961781]; GM2A (IntAct/BioGRID) [PMID 26186194, 28514442, 33961781]; GSX1 (BioGRID) [PMID 33961781].
CCDC51 interacts with H2AP (BioGRID) [PMID 33961781]; IFT20 (BioGRID) [PMID 33961781]; IL1R2 (IntAct/BioGRID) [PMID 28514442, 33961781]; IL7R (BioGRID) [PMID 33961781]; JUP (IntAct/BioGRID) [PMID 26186194, 28514442, 33961781]; KIR2DL4 (BioGRID) [PMID 33961781]; KPRP (IntAct/BioGRID) [PMID 26186194, 28514442, 33961781]; MAEA (IntAct/BioGRID) [PMID 27173435]; MOV10 (BioGRID) [PMID 22658674]; MPL (BioGRID) [PMID 33961781]; NCCRP1 (IntAct/BioGRID) [PMID 26186194, 28514442, 33961781]; NEFH (IntAct/BioGRID) [PMID 26186194, 28514442]; NEU2 (IntAct/BioGRID) [PMID 28514442]; NIN (BioGRID) [PMID 33961781]; NSG2 (BioGRID) [PMID 33961781]; NXF1 (BioGRID) [PMID 22658674]; PCDH20 (IntAct/BioGRID) [PMID 28514442, 33961781]; PCK1 (BioGRID) [PMID 33961781]; PKP1 (IntAct/BioGRID) [PMID 26186194, 28514442, 33961781]; PKP3 (IntAct/BioGRID) [PMID 26186194, 28514442, 33961781]; PLBD1 (IntAct/BioGRID) [PMID 26186194, 28514442, 33961781]; PLGRKT (IntAct/BioGRID) [PMID 29568061]; PNMA8A (BioGRID) [PMID 33961781]; POF1B (IntAct/BioGRID) [PMID 26186194, 28514442, 33961781]; PPP2R5A (BioGRID) [PMID 26186194].
CCDC51 interacts with PTPRN (IntAct/BioGRID) [PMID 28514442, 33961781]; RPL35A (BioGRID) [PMID 33961781]; SAAL1 (BioGRID) [PMID 33961781]; SCAND1 (IntAct/BioGRID) [PMID 32296183]; SCIMP (BioGRID) [PMID 33961781]; SCO1 (IntAct/BioGRID) [PMID 29568061]; SERPINB2 (IntAct/BioGRID) [PMID 26186194, 28514442, 33961781]; SLC25A12 (BioGRID) [PMID 32877691]; SNRNP27 (IntAct/BioGRID) [PMID 28514442, 33961781]; SPCS1 (BioGRID) [PMID 33961781]; SPMIP5 (BioGRID) [PMID 33961781]; TGFA (BioGRID) [PMID 33961781]; TGM1 (IntAct/BioGRID) [PMID 26186194, 28514442, 33961781]; TGM3 (IntAct/BioGRID) [PMID 26186194, 28514442, 33961781]; TGM5 (IntAct/BioGRID) [PMID 26186194, 28514442, 33961781]; TMEM31 (BioGRID) [PMID 33961781]; TPM2 (IntAct/BioGRID) [PMID 28514442]; TRIM67 (BioGRID) [PMID 36215168]; WDFY2 (IntAct/BioGRID) [PMID 26186194, 28514442, 33961781]; YOD1 (IntAct/BioGRID) [PMID 26186194, 28514442, 33961781]; ZRANB1 (BioGRID) [PMID 35944360].
CCDC51 is in a complex with ABCB8 (IntAct) [PMID 14681455, 31435016, 32653860].